Organism: Candida albicans SC5314
Source: Gene Ontology annotations
Aspect: molecular function
Evidence codes: IBA biological aspect of ancestor; IEA electronic annotation

Genes annotated directly (2):
- CAALFM_CR06450WA: enables, IBA
- CAALFM_C303840CA (cleavage polyadenylation factor subunit): enables, IEA; IBA

Further genes annotated to more specific terms (2):
- CAALFM_C202290CA
- LIG1 (tRNA ligase)

GO term: polynucleotide 5'-hydroxyl-kinase activity
Catalysis of the reaction: NTP + 5'-dephosphopolynucleotide = NDP + 5'-phosphopolynucleotide. The polynucleotide may be DNA or RNA.
Identifier: GO:0051731
Synonyms: 5'-dephosphopolynucleotide kinase activity; 5'-hydroxyl polynucleotide kinase activity; polynucleotide 5'-hydroxy-kinase activity; polynucleotide 5'-hydroxyl kinase (phosphorylating) activity
Parent terms: is a phosphotransferase activity, alcohol group as acceptor; is a nucleobase-containing compound kinase activity
Child terms with annotated genes: ATP-dependent polynucleotide 5'-hydroxyl-kinase activity (1); GTP-dependent polynucleotide 5'-hydroxyl-kinase activity (1)
